Autosomal recessive cutis laxa type 2, classic type ORPHA:357074
Homo sapiens, Enrichr library Orphanet Augmented 2021

Set type: genes associated with a disease
Resource: http://www.orphadata.org/

Genes (103):
- SCYL2 (SCY1 like pseudokinase 2)
- GTF2A1 (general transcription factor IIA subunit 1)
- VPS33A (VPS33A core subunit of CORVET and HOPS complexes)
- DCUN1D1 (defective in cullin neddylation 1 domain containing 1)
- PNPLA8 (patatin like domain 8, phospholipase A2)
- DCP2 (decapping mRNA 2)
- SLU7 (spliceosome associated SLU7)
- SELENOT (selenoprotein T)
- JKAMP (JNK1/MAPK8 associated membrane protein)
- MTMR6 (myotubularin related protein 6)
- UHMK1 (U2AF homology motif kinase 1)
- ATP6AP2 (ATPase H+ transporting accessory protein 2)
- VPS50 (VPS50 subunit of EARP/GARPII complex)
- KLHL8 (kelch like family member 8)
- STXBP3 (syntaxin binding protein 3)
- PCMT1 (protein-L-isoaspartate (D-aspartate) O-methyltransferase)
- AP5M1 (adaptor related protein complex 5 subunit mu 1)
- UBE2D3 (ubiquitin conjugating enzyme E2 D3)
- TMEM33 (transmembrane protein 33)
- DPP8 (dipeptidyl peptidase 8)
- CDC40 (cell division cycle 40)
- SMU1 (SMU1 DNA replication regulator and spliceosomal factor)
- VPS41 (VPS41 subunit of HOPS complex)
- RNF13 (ring finger protein 13)
- RHOT1 (ras homolog family member T1)
- G3BP2 (G3BP stress granule assembly factor 2)
- TRAPPC8 (trafficking protein particle complex subunit 8)
- CAPZA1 (capping actin protein of muscle Z-line subunit alpha 1)
- EXOC5 (exocyst complex component 5)
- INIP (INTS3 and NABP interacting protein)
- VAMP7 (vesicle associated membrane protein 7)
- TBC1D23 (TBC1 domain family member 23)
- BLOC1S2 (biogenesis of lysosomal organelles complex 1 subunit 2)
- ABI1 (abl interactor 1)
- DYNC1LI1 (dynein cytoplasmic 1 light intermediate chain 1)
- PJA2 (praja ring finger ubiquitin ligase 2)
- M6PR (mannose-6-phosphate receptor, cation dependent)
- ATP6V1E1 (ATPase H+ transporting V1 subunit E1)
- TRAPPC13 (trafficking protein particle complex subunit 13)
- TAX1BP1 (Tax1 binding protein 1)
- LIN7C (lin-7 cell polarity scaffold C)
- ACTR3 (actin related protein 3)
- SPAST (spastin)
- WASHC4 (WASH complex subunit 4)
- PPP6C (protein phosphatase 6 catalytic subunit)
- BROX (BRO1 domain and CAAX motif containing)
- GHITM (growth hormone inducible transmembrane protein)
- ARMC8 (armadillo repeat containing 8)
- OSBPL8 (oxysterol binding protein like 8)
- GTF2H1 (general transcription factor IIH subunit 1)
- SBNO1 (strawberry notch homolog 1)
- ARPP19 (cAMP regulated phosphoprotein 19)
- SNX2 (sorting nexin 2)
- VMA21 (vacuolar ATPase assembly factor VMA21)
- ACAP2 (ArfGAP with coiled-coil, ankyrin repeat and PH domains 2)
- TRAPPC6B (trafficking protein particle complex subunit 6B)
- ATP6V0A2 (ATPase H+ transporting V0 subunit a2)
- PDCD10 (programmed cell death 10)
- AMD1 (adenosylmethionine decarboxylase 1)
- VPS35 (VPS35 retromer complex component)
- RAB10 (RAB10, member RAS oncogene family)
- CPSF2 (cleavage and polyadenylation specific factor 2)
- CAPZA2 (capping actin protein of muscle Z-line subunit alpha 2)
- EAF1 (ELL associated factor 1)
- AFTPH (aftiphilin)
- TSNAX (translin associated factor X)
- SHOC2 (SHOC2 leucine rich repeat scaffold protein)
- EXOC1 (exocyst complex component 1)
- RBBP5 (RB binding protein 5, histone lysine methyltransferase complex subunit)
- EPS15 (epidermal growth factor receptor pathway substrate 15)
- RBM18 (RNA binding motif protein 18)
- CLTC (clathrin heavy chain)
- ATP6V1C1 (ATPase H+ transporting V1 subunit C1)
- OSTM1 (osteoclastogenesis associated transmembrane protein 1)
- VTA1 (vesicle trafficking 1)
- BRAP (BRCA1 associated protein)
- ATP6V1D (ATPase H+ transporting V1 subunit D)
- HPS5 (HPS5 biogenesis of lysosomal organelles complex 2 subunit 2)
- ATP6V1B2 (ATPase H+ transporting V1 subunit B2)
- ATP6V1A (ATPase H+ transporting V1 subunit A)
- ARL8B (ARF like GTPase 8B)
- NSF (N-ethylmaleimide sensitive factor, vesicle fusing ATPase)
- LAMP2 (lysosome associated membrane protein 2)
- ETNK1 (ethanolamine kinase 1)
- SLC35A5 (solute carrier family 35 member A5)
- CACUL1 (CDK2 associated cullin domain 1)
- BLTP3B (bridge-like lipid transfer protein family member 3B)
- ATP6V1H (ATPase H+ transporting V1 subunit H)
- UBE2W (ubiquitin conjugating enzyme E2 W)
- C3orf38 (chromosome 3 open reading frame 38)
- SERINC3 (serine incorporator 3)
- SLC71A1 (solute carrier family 71 member 1)
- KLHL12 (kelch like family member 12)
- NARS1 (asparaginyl-tRNA synthetase 1)
- PLEKHB2 (pleckstrin homology domain containing B2)
- RNF14 (ring finger protein 14)
- ZNF24 (zinc finger protein 24)
- OSGIN2 (oxidative stress induced growth inhibitor family member 2)
- MTPN (myotrophin)
- SACM1L (SAC1 like phosphatidylinositide phosphatase)
- TM9SF2 (transmembrane 9 superfamily member 2)
- GAPVD1 (GTPase activating protein and VPS9 domains 1)
- RAP1GDS1 (Rap1 GTPase-GDP dissociation stimulator 1)
